Gene set: gonadal disease
Species: Homo sapiens
Database: Harmonizome dataset DISEASES Curated Gene-Disease Association Evidence Scores
Description: An endocrine system disease that is located_in the gonads. (Human Disease Ontology, DOID_2277)
Set type: disease
Association: gene-disease associations by integrating evidence from manual literature curation
Measurement: association by literature curation

Genes (25):
- AMH (anti-Mullerian hormone)
- AMHR2 (anti-Mullerian hormone receptor type 2)
- ANOS1 (anosmin 1)
- AR (androgen receptor)
- CHD7 (chromodomain helicase DNA binding protein 7)
- CYP19A1 (cytochrome P450 family 19 subfamily A member 1)
- DUSP6 (dual specificity phosphatase 6)
- FGF17 (fibroblast growth factor 17)
- FGF8 (fibroblast growth factor 8)
- FGFR1 (fibroblast growth factor receptor 1)
- FLRT3 (fibronectin leucine rich transmembrane protein 3)
- GNRH1 (gonadotropin releasing hormone 1)
- HS6ST1 (heparan sulfate 6-O-sulfotransferase 1)
- HSD17B3 (hydroxysteroid 17-beta dehydrogenase 3)
- IL17RD (interleukin 17 receptor D)
- LHB (luteinizing hormone subunit beta)
- NR3C1 (nuclear receptor subfamily 3 group C member 1)
- NSMF (NMDA receptor synaptonuclear signaling and neuronal migration factor)
- PROK2 (prokineticin 2)
- PROKR2 (prokineticin receptor 2)
- SEMA3A (semaphorin 3A)
- SOX10 (SRY-box transcription factor 10)
- SPRY4 (sprouty RTK signaling antagonist 4)
- SRD5A2 (steroid 5 alpha-reductase 2)
- WDR11 (WD repeat domain 11)
